Compound: mitomycin C
Species: Homo sapiens
Database: DSigDB
Evidence: PubChem bioassay activity

Targets (9):
- AR (androgen receptor): Potency 13.3332 uM; AR Potency (uM) 16.1535 uM
- CYP19A1 (cytochrome P450 family 19 subfamily A member 1): Potency 29.8493 uM
- ESR1 (estrogen receptor 1): Potency 6.6824 uM; ER Potency (uM) 8.09594 uM; Ratio Potency (uM) 15.6793 uM; Potency 21.3138 uM
- NR1H4 (nuclear receptor subfamily 1 group H member 4)
- NR3C1 (nuclear receptor subfamily 3 group C member 1): Potency 21.3138 uM
- PPARD (peroxisome proliferator activated receptor delta)
- PPARG (peroxisome proliferator activated receptor gamma)
- STK33 (serine/threonine kinase 33)
- TDP1 (tyrosyl-DNA phosphodiesterase 1): Potency 0.0092 uM; Potency 0.5805 uM; Potency 0.7308 uM
